central nervous system neuron development (GO:0021954)
Danio rerio, FishEnrichr library GO Biological Process 2018

Set type: genes annotated to a Gene Ontology biological process

Genes (18):
- atg4da (autophagy related 4D, cysteine peptidase a)
- auts2a (activator of transcription and developmental regulator AUTS2 a)
- cdk5 (cyclin dependent kinase 5)
- ewsr1a (EWS RNA binding protein 1a)
- ewsr1b (EWS RNA-binding protein 1b)
- fezf2 (FEZ family zinc finger 2)
- htt (huntingtin)
- med12 (mediator complex subunit 12)
- neurog1 (neurogenin 1)
- nr4a2a (nuclear receptor subfamily 4, group A, member 2a)
- nr4a2b (nuclear receptor subfamily 4, group A, member 2b)
- otpa (orthopedia homeobox a)
- otpb (orthopedia homeobox b)
- prox1a (prospero homeobox 1a)
- sfpq (splicing factor proline/glutamine-rich)
- slc33a1 (solute carrier family 33 member 1)
- spast (spastin)
- supt5h (SPT5 homolog, DSIF elongation factor subunit)
